Compound: MIFEPRISTONE
Species: Homo sapiens
Database: DGIdb

Targets (26):
- PGR (progesterone receptor): agonist, inhibitor; ChEMBL, GuideToPharmacology, TEND, TdgClinicalTrial
- AR (androgen receptor): inhibitor; DTC, GuideToPharmacology
- KLK3 (kallikrein related peptidase 3): NCI
- CYP3A4 (cytochrome P450 family 3 subfamily A member 4): PharmGKB
- LIF (LIF interleukin 6 family cytokine): NCI
- MPHOSPH8 (M-phase phosphoprotein 8): DTC
- CCL7 (C-C motif chemokine ligand 7): NCI
- SI (sucrase-isomaltase): NCI
- BDNF (brain derived neurotrophic factor): NCI
- KDM4A (lysine demethylase 4A): DTC
- ABCB1 (ATP binding cassette subfamily B member 1): PharmGKB
- GSTP1 (glutathione S-transferase pi 1): NCI
- NR1I2 (nuclear receptor subfamily 1 group I member 2): agonist; GuideToPharmacology
- BAZ2B (bromodomain adjacent to zinc finger domain 2B): DTC
- CBX1 (chromobox 1): DTC
- AFP (alpha fetoprotein): NCI
- NPSR1 (neuropeptide S receptor 1): DTC
- DRD1 (dopamine receptor D1): DTC
- GNAS (GNAS complex locus): DTC
- PLAU (plasminogen activator, urokinase): NCI
- LPL (lipoprotein lipase): NCI
- EHMT2 (euchromatic histone lysine methyltransferase 2): DTC
- PYGM (glycogen phosphorylase, muscle associated): NCI
- MTOR (mechanistic target of rapamycin kinase): DTC
- NR3C1 (nuclear receptor subfamily 3 group C member 1): inhibitor; ChEMBL, DTC, GuideToPharmacology, TTD, TdgClinicalTrial
- NFE2L2 (NFE2 like bZIP transcription factor 2): DTC
